Organism: Homo sapiens
Source: Enrichr library Tabula Sapiens
Set type: marker genes of a cell type
Resource: https://tabula-sapiens-portal.ds.czbiohub.org/

Genes (100):
- RPL34 (ribosomal protein L34)
- RPL35 (ribosomal protein L35)
- RPL35A (ribosomal protein L35a)
- RPS24 (ribosomal protein S24)
- RPL29 (ribosomal protein L29)
- CLDN4 (claudin 4)
- RPS14 (ribosomal protein S14)
- PPP1R15A (protein phosphatase 1 regulatory subunit 15A)
- HEXIM1 (HEXIM P-TEFb complex subunit 1)
- FOSB (FosB proto-oncogene, AP-1 transcription factor subunit)
- RPL12 (ribosomal protein L12)
- EGR1 (early growth response 1)
- KRT18 (keratin 18)
- RPL18 (ribosomal protein L18)
- RPS9 (ribosomal protein S9)
- RHOB (ras homolog family member B)
- GADD45B (growth arrest and DNA damage inducible beta)
- MT-ATP6 (mitochondrially encoded ATP synthase 6)
- MT-CO3 (mitochondrially encoded cytochrome c oxidase III)
- MT-ND4 (mitochondrially encoded NADH dehydrogenase 4)
- RPS2 (ribosomal protein S2)
- IER3 (immediate early response 3)
- RPL28 (ribosomal protein L28)
- RND3 (Rho family GTPase 3)
- COXFA4L3 (cytochrome c oxidase associated subunit FA4L3)
- RPL7A (ribosomal protein L7a)
- RPS11 (ribosomal protein S11)
- SRSF7 (serine and arginine rich splicing factor 7)
- RPL19 (ribosomal protein L19)
- RPLP2 (ribosomal protein lateral stalk subunit P2)
- MT-ND2 (mitochondrially encoded NADH dehydrogenase 2)
- RPL21 (ribosomal protein L21)
- H3-3B (H3.3 histone B)
- JUN (Jun proto-oncogene, AP-1 transcription factor subunit)
- MT-CO1 (mitochondrially encoded cytochrome c oxidase I)
- EIF1 (eukaryotic translation initiation factor 1)
- RPS28 (ribosomal protein S28)
- FTH1 (ferritin heavy chain 1)
- KLF4 (KLF transcription factor 4)
- IER2 (immediate early response 2)
- SQSTM1 (sequestosome 1)
- TMSB10 (thymosin beta 10)
- RPS18 (ribosomal protein S18)
- RPL13A (ribosomal protein L13a)
- RPL31 (ribosomal protein L31)
- S100A6 (S100 calcium binding protein A6)
- RPS6 (ribosomal protein S6)
- LGALS4 (galectin 4)
- DDX5 (DEAD-box helicase 5)
- RPS3 (ribosomal protein S3)
- PTMA (prothymosin alpha)
- RPS20 (ribosomal protein S20)
- PCK1 (phosphoenolpyruvate carboxykinase 1)
- RPL6 (ribosomal protein L6)
- MT-CO2 (mitochondrially encoded cytochrome c oxidase II)
- TUBA1B (tubulin alpha 1b)
- RPL39 (ribosomal protein L39)
- RPL32 (ribosomal protein L32)
- SOX4 (SRY-box transcription factor 4)
- RPL27A (ribosomal protein L27a)
- HNRNPA2B1 (heterogeneous nuclear ribonucleoprotein A2/B1)
- RPLP1 (ribosomal protein lateral stalk subunit P1)
- JUND (JunD proto-oncogene, AP-1 transcription factor subunit)
- ACTG1 (actin gamma 1)
- FABP1 (fatty acid binding protein 1)
- MT-ND3 (mitochondrially encoded NADH dehydrogenase 3)
- ELF3 (E74 like ETS transcription factor 3)
- H4C3 (H4 clustered histone 3)
- PHGR1 (proline, histidine and glycine rich 1)
- RPS21 (ribosomal protein S21)
- RPS15A (ribosomal protein S15a)
- RPL36 (ribosomal protein L36)
- PIGR (polymeric immunoglobulin receptor)
- RPS19 (ribosomal protein S19)
- RPS8 (ribosomal protein S8)
- RPL11 (ribosomal protein L11)
- CLDN3 (claudin 3)
- RPL18A (ribosomal protein L18a)
- RPS27 (ribosomal protein S27)
- MT-ATP8 (mitochondrially encoded ATP synthase 8)
- HSP90AA1 (heat shock protein 90 alpha family class A member 1)
- RPL37A (ribosomal protein L37a)
- MT-ND5 (mitochondrially encoded NADH dehydrogenase 5)
- KRT8 (keratin 8)
- RPL41 (ribosomal protein L41)
- RPS15 (ribosomal protein S15)
- RPL37 (ribosomal protein L37)
- TPT1 (tumor protein, translationally-controlled 1)
- FOS (Fos proto-oncogene, AP-1 transcription factor subunit)
- MT-ND4L (mitochondrially encoded NADH 4L dehydrogenase)
- MT-ND1 (mitochondrially encoded NADH dehydrogenase 1)
- RPS23 (ribosomal protein S23)
- RPL30 (ribosomal protein L30)
- RPL38 (ribosomal protein L38)
- SLC38A2 (solute carrier family 38 member 2)
- MT-CYB (mitochondrially encoded cytochrome b)
- RPS29 (ribosomal protein S29)
- NR4A1 (nuclear receptor subfamily 4 group A member 1)
- EEF1A1 (eukaryotic translation elongation factor 1 alpha 1)
- RPL8 (ribosomal protein L8)

Set: Large Intestine-intestinal Crypt Stem Cell Of Large Intestine
